Organism: Arabidopsis thaliana
Source: AGRIS AtRegNet (part 3 of 4)

DAP-seq targets, PMID 27203113, continued:
AT4G10895, AT4G10925, AT4G10980, AT4G11030, AT4G11040, AT4G11120, AT4G11160, AT4G11200, AT4G11211, AT4G11300, AT4G11310, AT4G11320, AT4G11340, AT4G11385, AT4G11393, AT4G11400, AT4G11410, AT4G11450, AT4G11560, AT4G11630, AT4G11670, AT4G11680, AT4G11790, AT4G11810, AT4G11910,
AT4G11940, AT4G11950, AT4G11990, AT4G12050, AT4G12060, AT4G12100, AT4G12180, AT4G12190, AT4G12432, AT4G12540, AT4G12640, AT4G12740, AT4G12820, AT4G12950, AT4G13000, AT4G13040, AT4G13100, AT4G13150, AT4G13200, AT4G13210, AT4G13215, AT4G13263, AT4G13264, AT4G13270, AT4G13360,
AT4G13400, AT4G13442, AT4G13450, AT4G13455, AT4G13505, AT4G13530, AT4G13580, AT4G13590, AT4G13600, AT4G13710, AT4G13780, AT4G13840, AT4G13990, AT4G14020, AT4G14060, AT4G14096, AT4G14200, AT4G14250, AT4G14301, AT4G14305, AT4G14330, AT4G14345, AT4G14358, AT4G14380, AT4G14390,
AT4G14470, AT4G14530, AT4G14615, AT4G14620, AT4G14622, AT4G14650, AT4G14661, AT4G14730, AT4G14740, AT4G14743, AT4G14746, AT4G14819, AT4G14820, AT4G14900, AT4G14920, AT4G14980, AT4G14990, AT4G15020, AT4G15080, AT4G15120, AT4G15242, AT4G15260, AT4G15390, AT4G15590, AT4G15610,
AT4G15630, AT4G15640, AT4G15650, AT4G15660, AT4G15670, AT4G15690, AT4G15700, AT4G15730, AT4G15830, AT4G15840, AT4G15860, AT4G15930, AT4G15953, AT4G15960, AT4G15990, AT4G16008, AT4G16090, AT4G16105, AT4G16140, AT4G16150, AT4G16180, AT4G16240, AT4G16330, AT4G16380, AT4G16410,
AT4G16447, AT4G16451, AT4G16490, AT4G16560, AT4G16610, AT4G16660, AT4G16670, AT4G16680, AT4G16745, AT4G16748, AT4G16750, AT4G16770, AT4G16790, AT4G16807, AT4G16830, AT4G16870, AT4G16935, AT4G17070, AT4G17100, AT4G17140, AT4G17150, AT4G17250, AT4G17270, AT4G17310, AT4G17370,
AT4G17390, AT4G17410, AT4G17420, AT4G17440, AT4G17565, AT4G17580, AT4G17587, AT4G17660, AT4G17670, AT4G17700, AT4G17760, AT4G17780, AT4G17800, AT4G17810, AT4G17900, AT4G17940, AT4G17960, AT4G17990, AT4G18030, AT4G18070, AT4G18220, AT4G18250, AT4G18260, AT4G18282, AT4G18335,
AT4G18340, AT4G18380, AT4G18422, AT4G18450, AT4G18460, AT4G18465, AT4G18530, AT4G18630, AT4G18660, AT4G18690, AT4G18810, AT4G18850, AT4G18870, AT4G18900, AT4G18905, AT4G18950, AT4G19050, AT4G19060, AT4G19112, AT4G19130, AT4G19150, AT4G19160, AT4G19180, AT4G19200, AT4G19220,
AT4G19400, AT4G19410, AT4G19430, AT4G19440, AT4G19460, AT4G19500, AT4G19510, AT4G19520, AT4G19590, AT4G19650, AT4G19740, AT4G19750, AT4G19780, AT4G19829, AT4G19925, AT4G19970, AT4G19980, AT4G20030, AT4G20040, AT4G20095, AT4G20180, AT4G20190, AT4G20200, AT4G20300, AT4G20310,
AT4G20320, AT4G20350, AT4G20430, AT4G20830, AT4G21020, AT4G21060, AT4G21140, AT4G21213, AT4G21216, AT4G21240, AT4G21360, AT4G21363, AT4G21420, AT4G21437, AT4G21500, AT4G21580, AT4G21605, AT4G21660, AT4G21700, AT4G21780, AT4G21890, AT4G21910, AT4G21920, AT4G21950, AT4G21970,
AT4G22060, AT4G22160, AT4G22170, AT4G22214, AT4G22290, AT4G22310, AT4G22485, AT4G22505, AT4G22513, AT4G22520, AT4G22545, AT4G22592, AT4G22720, AT4G22730, AT4G22785, AT4G22790, AT4G22810, AT4G22860, AT4G22900, AT4G22960, AT4G22980, AT4G22990, AT4G23000, AT4G23120, AT4G23340,
AT4G23370, AT4G23390, AT4G23432, AT4G23440, AT4G23470, AT4G23520, AT4G23530, AT4G23670, AT4G23720, AT4G23740, AT4G23930, AT4G24025, AT4G24030, AT4G24050, AT4G24060, AT4G24290, AT4G24310, AT4G24420, AT4G24480, AT4G24550, AT4G24590, AT4G24700, AT4G24780, AT4G24790, AT4G24820,
AT4G24840, AT4G24860, AT4G24910, AT4G24970, AT4G24977, AT4G25150, AT4G25170, AT4G25315, AT4G25320, AT4G25400, AT4G25410, AT4G25433, AT4G25580, AT4G25610, AT4G25620, AT4G25690, AT4G25835, AT4G25980, AT4G26040, AT4G26095, AT4G26120, AT4G26130, AT4G26400, AT4G26470, AT4G26483,
AT4G26490, AT4G26540, AT4G26550, AT4G26620, AT4G26630, AT4G26675, AT4G26701, AT4G26710, AT4G26940, AT4G26950, AT4G26960, AT4G26980, AT4G26990, AT4G27220, AT4G27240, AT4G27250, AT4G27270, AT4G27340, AT4G27415, AT4G27435, AT4G27450, AT4G27510, AT4G27560, AT4G27590, AT4G27620,
AT4G27640, AT4G27657, AT4G27660, AT4G27740, AT4G27840, AT4G27870, AT4G27900, AT4G27980, AT4G28005, AT4G28070, AT4G28100, AT4G28150, AT4G28290, AT4G28300, AT4G28370, AT4G28380, AT4G28397, AT4G28400, AT4G28410, AT4G28564, AT4G28650, AT4G28775, AT4G28800, AT4G28811, AT4G28840,
AT4G28930, AT4G29035, AT4G29050, AT4G29090, AT4G29100, AT4G29240, AT4G29250, AT4G29360, AT4G29550, AT4G29560, AT4G29580, AT4G29600, AT4G29620, AT4G29630, AT4G29650, AT4G29680, AT4G29710, AT4G29735, AT4G29750, AT4G29920, AT4G29930, AT4G29950, AT4G29980, AT4G30020, AT4G30150,
AT4G30170, AT4G30250, AT4G30260, AT4G30310, AT4G30320, AT4G30330, AT4G30350, AT4G30400, AT4G30410, AT4G30470, AT4G30500, AT4G30600, AT4G30670, AT4G30690, AT4G30770, AT4G30780, AT4G30790, AT4G30820, AT4G30940, AT4G30970, AT4G30990, AT4G31000, AT4G31010, AT4G31030, AT4G31060,
AT4G31100, AT4G31115, AT4G31240, AT4G31260, AT4G31280, AT4G31330, AT4G31360, AT4G31410, AT4G31460, AT4G31640, AT4G31660, AT4G31740, AT4G31760, AT4G31880, AT4G31930, AT4G32000, AT4G32050, AT4G32140, AT4G32160, AT4G32175, AT4G32290, AT4G32330, AT4G32340, AT4G32350, AT4G32360,
AT4G32370, AT4G32420, AT4G32440, AT4G32470, AT4G32510, AT4G32530, AT4G32600, AT4G32620, AT4G32670, AT4G32785, AT4G32790, AT4G32800, AT4G32860, AT4G32870, AT4G32930, AT4G32990, AT4G33060, AT4G33080, AT4G33110, AT4G33150, AT4G33160, AT4G33170, AT4G33180, AT4G33290, AT4G33380,
AT4G33420, AT4G33690, AT4G33700, AT4G33770, AT4G33780, AT4G33800, AT4G33820, AT4G33840, AT4G33890, AT4G33985, AT4G34065, AT4G34090, AT4G34140, AT4G34220, AT4G34400, AT4G34420, AT4G34480, AT4G34500, AT4G34540, AT4G34555, AT4G34588, AT4G34600, AT4G34690, AT4G34760, AT4G34770,
AT4G34810, AT4G34950, AT4G34975, AT4G35110, AT4G35120, AT4G35130, AT4G35240, AT4G35270, AT4G35380, AT4G35510, AT4G35530, AT4G35720, AT4G35733, AT4G35810, AT4G35820, AT4G35850, AT4G35905, AT4G35940, AT4G35985, AT4G35987, AT4G36150, AT4G36170, AT4G36180, AT4G36230, AT4G36270,
AT4G36370, AT4G36430, AT4G36440, AT4G36470, AT4G36520, AT4G36530, AT4G36550, AT4G36580, AT4G36590, AT4G36750, AT4G36790, AT4G36840, AT4G36850, AT4G36925, AT4G36945, AT4G36970, AT4G37022, AT4G37080, AT4G37095, AT4G37100, AT4G37180, AT4G37190, AT4G37235, AT4G37240, AT4G37250,
AT4G37280, AT4G37295, AT4G37380, AT4G37440, AT4G37445, AT4G37520, AT4G37530, AT4G37550, AT4G37553, AT4G37560, AT4G37608, AT4G37660, AT4G37690, AT4G37700, AT4G37705, AT4G37830, AT4G37850, AT4G37860, AT4G37900, AT4G37950, AT4G38050, AT4G38100, AT4G38200, AT4G38260, AT4G38340,
AT4G38350, AT4G38370, AT4G38560, AT4G38660, AT4G38670, AT4G38730, AT4G38760, AT4G38780, AT4G38790, AT4G38810, AT4G38825, AT4G38860, AT4G38930, AT4G38950, AT4G39020, AT4G39040, AT4G39160, AT4G39170, AT4G39240, AT4G39270, AT4G39280, AT4G39360, AT4G39420, AT4G39580, AT4G39672,
AT4G39675, AT4G39690, AT4G39700, AT4G39720, AT4G39750, AT4G39753, AT4G39760, AT4G39780, AT4G39795, AT4G39840, AT4G39860, AT4G39900, AT4G39952, AT4G39970, AT4G40011, AT4G40042, AT4G40050, AT4G40080, AT5G01010, AT5G01020, AT5G01090, AT5G01140, AT5G01170, AT5G01175, AT5G01200,
AT5G01210, AT5G01225, AT5G01230, AT5G01250, AT5G01260, AT5G01300, AT5G01335, AT5G01350, AT5G01390, AT5G01480, AT5G01570, AT5G01660, AT5G01700, AT5G01715, AT5G01720, AT5G01732, AT5G01740, AT5G01849, AT5G01880, AT5G01881, AT5G01950, AT5G01970, AT5G01990, AT5G02220, AT5G02330,
AT5G02340, AT5G02385, AT5G02440, AT5G02480, AT5G02550, AT5G02570, AT5G02590, AT5G02670, AT5G02740, AT5G02760, AT5G02890, AT5G02910, AT5G03130, AT5G03140, AT5G03180, AT5G03230, AT5G03310, AT5G03320, AT5G03330, AT5G03377, AT5G03390, AT5G03430, AT5G03460, AT5G03495, AT5G03560,
AT5G03580, AT5G03590, AT5G03600, AT5G03610, AT5G03620, AT5G03640, AT5G03668, AT5G03775, AT5G03795, AT5G03820, AT5G03830, AT5G03870, AT5G03890, AT5G03900, AT5G03905, AT5G04020, AT5G04080, AT5G04120, AT5G04210, AT5G04267, AT5G04310, AT5G04320, AT5G04350, AT5G04460, AT5G04480,
AT5G04550, AT5G04860, AT5G04885, AT5G04980, AT5G05010, AT5G05140, AT5G05190, AT5G05310, AT5G05365, AT5G05400, AT5G05570, AT5G05650, AT5G05670, AT5G05720, AT5G05795, AT5G05830, AT5G05840, AT5G05965, AT5G06060, AT5G06110, AT5G06125, AT5G06278, AT5G06330, AT5G06360, AT5G06370,
AT5G06380, AT5G06400, AT5G06480, AT5G06570, AT5G06610, AT5G06660, AT5G06685, AT5G06750, AT5G06790, AT5G06805, AT5G06830, AT5G06970, AT5G07020, AT5G07040, AT5G07152, AT5G07310, AT5G07322, AT5G07330, AT5G07360, AT5G07400, AT5G07410, AT5G07490, AT5G07580, AT5G07620, AT5G07675,
AT5G07685, AT5G07710, AT5G07790, AT5G07800, AT5G07810, AT5G07940, AT5G08010, AT5G08075, AT5G08230, AT5G08350, AT5G08390, AT5G08430, AT5G08440, AT5G08450, AT5G08480, AT5G08500, AT5G08520, AT5G08540, AT5G08630, AT5G08650, AT5G08660, AT5G09210, AT5G09300, AT5G09345, AT5G09380,
AT5G09430, AT5G09445, AT5G09450, AT5G09460, AT5G09461, AT5G09462, AT5G09463, AT5G09540, AT5G09620, AT5G09720, AT5G09755, AT5G09770, AT5G09800, AT5G09960, AT5G10020, AT5G10040, AT5G10130, AT5G10160, AT5G10200, AT5G10278, AT5G10290, AT5G10310, AT5G10340, AT5G10455, AT5G10570,
AT5G10580, AT5G10590, AT5G10650, AT5G10710, AT5G10730, AT5G10750, AT5G10820, AT5G10890, AT5G10970, AT5G10980, AT5G11020, AT5G11027, AT5G11080, AT5G11090, AT5G11130, AT5G11242, AT5G11360, AT5G11460, AT5G11470, AT5G11475, AT5G11500, AT5G11570, AT5G11600, AT5G11760, AT5G11780,
AT5G11820, AT5G11840, AT5G11870, AT5G12043, AT5G12050, AT5G12060, AT5G12085, AT5G12190, AT5G12270, AT5G12360, AT5G12400, AT5G12410, AT5G12440, AT5G12470, AT5G12890, AT5G12900, AT5G12910, AT5G12920, AT5G12950, AT5G12970, AT5G13181, AT5G13225, AT5G13240, AT5G13250, AT5G13370,
AT5G13485, AT5G13560, AT5G13590, AT5G13620, AT5G13760, AT5G13770, AT5G13825, AT5G13880, AT5G14090, AT5G14160, AT5G14210, AT5G14230, AT5G14360, AT5G14370, AT5G14410, AT5G14495, AT5G14500, AT5G14520, AT5G14580, AT5G14610, AT5G14690, AT5G14700, AT5G14720, AT5G14770, AT5G14790,
AT5G14880, AT5G14890, AT5G14920, AT5G14940, AT5G15010, AT5G15022, AT5G15040, AT5G15070, AT5G15080, AT5G15120, AT5G15140, AT5G15190, AT5G15265, AT5G15270, AT5G15300, AT5G15360, AT5G15400, AT5G15560, AT5G15570, AT5G15640, AT5G15660, AT5G15670, AT5G15680, AT5G15750, AT5G15790,
AT5G15815, AT5G15845, AT5G15940, AT5G15950, AT5G16010, AT5G16030, AT5G16070, AT5G16090, AT5G16230, AT5G16280, AT5G16300, AT5G16360, AT5G16420, AT5G16450, AT5G16500, AT5G16520, AT5G16550, AT5G16567, AT5G16590, AT5G16610, AT5G16700, AT5G16720, AT5G16740, AT5G16800, AT5G16880,
AT5G17073, AT5G17080, AT5G17150, AT5G17233, AT5G17270, AT5G17340, AT5G17440, AT5G17470, AT5G17570, AT5G17600, AT5G17650, AT5G17660, AT5G17760, AT5G17795, AT5G17840, AT5G17850, AT5G17900, AT5G17960, AT5G18065, AT5G18160, AT5G18190, AT5G18250, AT5G18260, AT5G18320, AT5G18420,
AT5G18470, AT5G18475, AT5G18500, AT5G18540, AT5G18550, AT5G18590, AT5G18720, AT5G18770, AT5G18840, AT5G18920, AT5G18950, AT5G18970, AT5G18980, AT5G19060, AT5G19070, AT5G19090, AT5G19095, AT5G19097, AT5G19100, AT5G19165, AT5G19257, AT5G19440, AT5G19473, AT5G19480, AT5G19485,
AT5G19510, AT5G19700, AT5G19720, AT5G19740, AT5G19830, AT5G19875, AT5G19900, AT5G19960, AT5G20030, AT5G20110, AT5G20160, AT5G20225, AT5G20260, AT5G20580, AT5G20670, AT5G20700, AT5G20760, AT5G20780, AT5G20810, AT5G20885, AT5G21030, AT5G21090, AT5G21100, AT5G21105, AT5G21110,
AT5G21535, AT5G21910, AT5G21940, AT5G21950, AT5G22070, AT5G22080, AT5G22090, AT5G22100, AT5G22150, AT5G22160, AT5G22190, AT5G22210, AT5G22310, AT5G22315, AT5G22390, AT5G22430, AT5G22440, AT5G22470, AT5G22490, AT5G22550, AT5G22555, AT5G22560, AT5G22620, AT5G22730, AT5G22760,
AT5G22780, AT5G22788, AT5G22791, AT5G22850, AT5G22860, AT5G22930, AT5G23027, AT5G23110, AT5G23170, AT5G23235, AT5G23240, AT5G23250, AT5G23350, AT5G23360, AT5G23370, AT5G23380, AT5G23390, AT5G23400, AT5G23405, AT5G23430, AT5G23480, AT5G23490, AT5G23510, AT5G23575, AT5G23590,
AT5G23665, AT5G23760, AT5G23830, AT5G23850, AT5G23908, AT5G23910, AT5G23920, AT5G24060, AT5G24130, AT5G24155, AT5G24190, AT5G24200, AT5G24250, AT5G24260, AT5G24320, AT5G24340, AT5G24352, AT5G24390, AT5G24430, AT5G24580, AT5G24600, AT5G24620, AT5G24710, AT5G24735, AT5G24740,
AT5G24840, AT5G24879, AT5G24880, AT5G24890, AT5G25050, AT5G25102, AT5G25210, AT5G25240, AT5G25270, AT5G25280, AT5G25290, AT5G25305, AT5G25310, AT5G25360, AT5G25410, AT5G25415, AT5G25470, AT5G25475, AT5G25490, AT5G25500, AT5G25590, AT5G25615, AT5G25625, AT5G25757, AT5G25770,
AT5G25800, AT5G25840, AT5G25920, AT5G26080, AT5G26090, AT5G26100, AT5G26233, AT5G26280, AT5G26286, AT5G26300, AT5G26330, AT5G26582, AT5G26620, AT5G26630, AT5G26670, AT5G26673, AT5G26730, AT5G26740, AT5G26770, AT5G26790, AT5G26800, AT5G26848, AT5G27220, AT5G27230, AT5G27370,
AT5G27530, AT5G27550, AT5G27603, AT5G27606, AT5G27690, AT5G27700, AT5G27705, AT5G27750, AT5G27800, AT5G27889, AT5G27900, AT5G27930, AT5G27950, AT5G28000, AT5G28040, AT5G28052, AT5G28053, AT5G28140, AT5G28145, AT5G28176, AT5G28237, AT5G28253, AT5G28260, AT5G28280, AT5G28288,
AT5G28400, AT5G28420, AT5G28450, AT5G28465, AT5G28491, AT5G28497, AT5G28500, AT5G28515, AT5G28523, AT5G28535, AT5G28560, AT5G28580, AT5G28600, AT5G28605, AT5G28620, AT5G28630, AT5G28642, AT5G28672, AT5G28690, AT5G28698, AT5G28765, AT5G28773, AT5G28823, AT5G28865, AT5G28885,
AT5G28886, AT5G28888, AT5G28890, AT5G28894, AT5G28897, AT5G28927, AT5G28940, AT5G28970, AT5G29026, AT5G29029, AT5G29031, AT5G29550, AT5G29560, AT5G29613, AT5G29807, AT5G29890, AT5G30390, AT5G30428, AT5G30495, AT5G30584, AT5G31770, AT5G31787, AT5G31804, AT5G31821, AT5G32450,
AT5G32470, AT5G32569, AT5G32605, AT5G32616, AT5G32678, AT5G32702, AT5G33000, AT5G33070, AT5G33251, AT5G33259, AT5G33270, AT5G33285, AT5G33300, AT5G33330, AT5G33360, AT5G33365, AT5G33370, AT5G33381, AT5G33399, AT5G33410, AT5G33428, AT5G33898, AT5G34832, AT5G34847, AT5G34849,
AT5G34852, AT5G34854, AT5G34864, AT5G34867, AT5G34871, AT5G34880, AT5G35073, AT5G35150, AT5G35160, AT5G35180, AT5G35339, AT5G35341, AT5G35375, AT5G35380, AT5G35400, AT5G35413, AT5G35416, AT5G35420, AT5G35460, AT5G35470, AT5G35475, AT5G35495, AT5G35555, AT5G35560, AT5G35580,
AT5G35601, AT5G35603, AT5G35604, AT5G35610, AT5G35657, AT5G35735, AT5G35753, AT5G35760, AT5G35800, AT5G35810, AT5G35910, AT5G35926, AT5G35930, AT5G35932, AT5G35935, AT5G35945, AT5G35950, AT5G35970, AT5G35995, AT5G36015, AT5G36090, AT5G36190, AT5G36223, AT5G36240, AT5G36260,
AT5G36290, AT5G36296, AT5G36903, AT5G36990, AT5G37070, AT5G37140, AT5G37175, AT5G37230, AT5G37240, AT5G37310, AT5G37440, AT5G37445, AT5G37476, AT5G37540, AT5G37710, AT5G37730, AT5G37740, AT5G37790, AT5G37795, AT5G37840, AT5G37875, AT5G37880, AT5G38000, AT5G38035, AT5G38070,
AT5G38096, AT5G38100, AT5G38155, AT5G38170, AT5G38200, AT5G38220, AT5G38230, AT5G38260, AT5G38270, AT5G38300, AT5G38310, AT5G38340, AT5G38396, AT5G38440, AT5G38540, AT5G38570, AT5G38680, AT5G38750, AT5G38790, AT5G38910, AT5G38975, AT5G39090, AT5G39205, AT5G39230, AT5G39380,
AT5G39410, AT5G39430, AT5G39471, AT5G39520, AT5G39581, AT5G39770, AT5G39785, AT5G39980, AT5G40040, AT5G40060, AT5G40130, AT5G40140, AT5G40250, AT5G40290, AT5G40300, AT5G40310, AT5G40316, AT5G40348, AT5G40460, AT5G40470, AT5G40540, AT5G40620, AT5G40630, AT5G40640, AT5G40690,
AT5G40710, AT5G40720, AT5G40750, AT5G40800, AT5G40810, AT5G40830, AT5G40860, AT5G40910, AT5G40920, AT5G40960, AT5G40970, AT5G40980, AT5G41030, AT5G41060, AT5G41100, AT5G41120, AT5G41140, AT5G41180, AT5G41190, AT5G41290, AT5G41310, AT5G41400, AT5G41450, AT5G41470, AT5G41550,
AT5G41612, AT5G41620, AT5G41640, AT5G41685, AT5G41690, AT5G41710, AT5G41720, AT5G41750, AT5G41760, AT5G41810, AT5G41980, AT5G42053, AT5G42146, AT5G42200, AT5G42210, AT5G42232, AT5G42360, AT5G42405, AT5G42420, AT5G42430, AT5G42560, AT5G42570, AT5G42610, AT5G42645, AT5G42655,
AT5G42660, AT5G42670, AT5G42677, AT5G42720, AT5G42730, AT5G42760, AT5G42930, AT5G42965, AT5G43000, AT5G43066, AT5G43150, AT5G43180, AT5G43200, AT5G43210, AT5G43260, AT5G43390, AT5G43410, AT5G43420, AT5G43535, AT5G43550, AT5G43570, AT5G43680, AT5G43695, AT5G43720, AT5G43745,
AT5G43790, AT5G43800, AT5G43830, AT5G43870, AT5G43960, AT5G44060, AT5G44080, AT5G44090, AT5G44150, AT5G44170, AT5G44220, AT5G44250, AT5G44260, AT5G44306, AT5G44350, AT5G44416, AT5G44470, AT5G44520, AT5G44550, AT5G44565, AT5G44570, AT5G44578, AT5G44582, AT5G44585, AT5G44630,
AT5G44660, AT5G44720, AT5G44730, AT5G44760, AT5G44770, AT5G44910, AT5G45000, AT5G45020, AT5G45030, AT5G45060, AT5G45095, AT5G45113, AT5G45120, AT5G45170, AT5G45200, AT5G45220, AT5G45230, AT5G45240, AT5G45276, AT5G45320, AT5G45350, AT5G45472, AT5G45520, AT5G45540, AT5G45570,
AT5G45605, AT5G45700, AT5G45760, AT5G45920, AT5G45950, AT5G45960, AT5G45973, AT5G46013, AT5G46030, AT5G46040, AT5G46080, AT5G46120, AT5G46200, AT5G46230, AT5G46417, AT5G46430, AT5G46580, AT5G46620, AT5G46660, AT5G46670, AT5G46710, AT5G46730, AT5G46770, AT5G46850, AT5G46874,
AT5G46890, AT5G46910, AT5G46915, AT5G47050, AT5G47060, AT5G47070, AT5G47150, AT5G47160, AT5G47170, AT5G47180, AT5G47210, AT5G47430, AT5G47490, AT5G47510, AT5G47540, AT5G47550, AT5G47610, AT5G47660, AT5G47700, AT5G47740, AT5G47790, AT5G47818, AT5G47830, AT5G47860, AT5G47900,
AT5G47920, AT5G47928, AT5G47940, AT5G47950, AT5G48060, AT5G48175, AT5G48205, AT5G48290, AT5G48350, AT5G48385, AT5G48460, AT5G48465, AT5G48500, AT5G48510, AT5G48560, AT5G48605, AT5G48610, AT5G48650, AT5G48660, AT5G48680, AT5G48710, AT5G48730, AT5G48750, AT5G48790, AT5G48800,
AT5G48860, AT5G49000, AT5G49100, AT5G49120, AT5G49210, AT5G49215, AT5G49280, AT5G49320, AT5G49370, AT5G49380, AT5G49410, AT5G49430, AT5G49465, AT5G49525, AT5G49530, AT5G49540, AT5G49665, AT5G49690, AT5G49700, AT5G49780, AT5G49800, AT5G49840, AT5G49860, AT5G49900, AT5G49920,
AT5G49950, AT5G49960, AT5G49990, AT5G50010, AT5G50011, AT5G50012, AT5G50050, AT5G50090, AT5G50115, AT5G50120, AT5G50130, AT5G50150, AT5G50290, AT5G50340, AT5G50350, AT5G50410, AT5G50420, AT5G50780, AT5G50801, AT5G50805, AT5G50860, AT5G50900, AT5G50915, AT5G50990, AT5G51055,
AT5G51080, AT5G51150, AT5G51190, AT5G51195, AT5G51260, AT5G51270, AT5G51300, AT5G51360, AT5G51410, AT5G51510, AT5G51530, AT5G51560, AT5G51570, AT5G51670, AT5G51680, AT5G51770, AT5G51812, AT5G51880, AT5G51920, AT5G51930, AT5G52020, AT5G52050, AT5G52070, AT5G52145, AT5G52280,
AT5G52430, AT5G52495, AT5G52700, AT5G52710, AT5G52750, AT5G52882, AT5G52890, AT5G52901, AT5G52940, AT5G52990, AT5G53020, AT5G53030, AT5G53140, AT5G53144, AT5G53410, AT5G53420, AT5G53451, AT5G53486, AT5G53490, AT5G53500, AT5G53570, AT5G53680, AT5G53710, AT5G53730, AT5G53740,
AT5G53750, AT5G53780, AT5G53830, AT5G53880, AT5G53920, AT5G53960, AT5G54067, AT5G54090, AT5G54145, AT5G54148, AT5G54203, AT5G54210, AT5G54240, AT5G54400, AT5G54410, AT5G54531, AT5G54661, AT5G54720, AT5G54780, AT5G54790, AT5G54950, AT5G54980, AT5G55010, AT5G55070, AT5G55210,
AT5G55380, AT5G55420, AT5G55430, AT5G55508, AT5G55530, AT5G55560, AT5G55565, AT5G55600, AT5G55620, AT5G55650, AT5G55720, AT5G55750, AT5G55780, AT5G55830, AT5G55855, AT5G55870, AT5G55900, AT5G55950, AT5G56040, AT5G56050, AT5G56100, AT5G56200, AT5G56220, AT5G56310, AT5G56369,
AT5G56380, AT5G56440, AT5G56544, AT5G56570, AT5G56590, AT5G56690, AT5G56730, AT5G56790, AT5G56810, AT5G56830, AT5G56840, AT5G56850, AT5G56880, AT5G56890, AT5G56910, AT5G56920, AT5G56975, AT5G56990, AT5G57035, AT5G57060, AT5G57070, AT5G57100, AT5G57123, AT5G57126, AT5G57130,
AT5G57150, AT5G57290, AT5G57330, AT5G57391, AT5G57400, AT5G57480, AT5G57510, AT5G57610, AT5G57625, AT5G57670, AT5G57710, AT5G57720, AT5G57770, AT5G57790, AT5G57840, AT5G57887, AT5G57910, AT5G57960, AT5G58000, AT5G58030, AT5G58100, AT5G58110, AT5G58120, AT5G58160, AT5G58200,
AT5G58300, AT5G58330, AT5G58370, AT5G58390, AT5G58410, AT5G58420, AT5G58450, AT5G58495, AT5G58530, AT5G58540, AT5G58610, AT5G58680, AT5G58880, AT5G58920, AT5G59000, AT5G59020, AT5G59050, AT5G59080, AT5G59100, AT5G59105, AT5G59130, AT5G59260, AT5G59350, AT5G59360, AT5G59390,
AT5G59470, AT5G59540, AT5G59660, AT5G59662, AT5G59732, AT5G59740, AT5G59770, AT5G59790, AT5G59830, AT5G59840, AT5G59990, AT5G60142, AT5G60160, AT5G60190, AT5G60400, AT5G60430, AT5G60470, AT5G60530, AT5G60590, AT5G60610, AT5G60630, AT5G60670, AT5G60700, AT5G60710, AT5G60760,
AT5G60945, AT5G61090, AT5G61190, AT5G61290, AT5G61300, AT5G61330, AT5G61412, AT5G61470, AT5G61560, AT5G61570, AT5G61590, AT5G61610, AT5G61680, AT5G61720, AT5G61890, AT5G61970, AT5G61990, AT5G61997, AT5G62080, AT5G62130, AT5G62140, AT5G62350, AT5G62420, AT5G62570, AT5G62576,
AT5G62580, AT5G62620, AT5G62650, AT5G62660, AT5G62710, AT5G62780, AT5G62800, AT5G62890, AT5G62910, AT5G63020, AT5G63040, AT5G63060, AT5G63135, AT5G63170, AT5G63180, AT5G63190, AT5G63410, AT5G63460, AT5G63550, AT5G63640, AT5G63700, AT5G63710, AT5G63930, AT5G64100, AT5G64220,
AT5G64341, AT5G64342, AT5G64343, AT5G64430, AT5G64650, AT5G64690, AT5G64710, AT5G64735, AT5G64830, AT5G64850, AT5G64855, AT5G64880, AT5G65000, AT5G65040, AT5G65130, AT5G65170, AT5G65180, AT5G65207, AT5G65220, AT5G65240, AT5G65250, AT5G65300, AT5G65305, AT5G65340, AT5G65440,
AT5G65470, AT5G65560, AT5G65575, AT5G65590, AT5G65600, AT5G65660, AT5G65676, AT5G65687, AT5G65760, AT5G65920, AT5G65925, AT5G65950, AT5G65980, AT5G66050, AT5G66070, AT5G66180, AT5G66310, AT5G66440, AT5G66500, AT5G66550, AT5G66560, AT5G66600, AT5G66607, AT5G66650, AT5G66658,
AT5G66710, AT5G66740, AT5G66770, AT5G66817, AT5G66820, AT5G66840, AT5G67020, AT5G67040, AT5G67090, AT5G67120, AT5G67140, AT5G67200, AT5G67265, AT5G67290, AT5G67340, AT5G67350, AT5G67411, AT5G67430, AT5G67460, AT5G67490, AT5G67630, ATARD2, ATAUX2-11, ATB' DELTA, ATB' GAMMA,
ATBETAFRUCT4, ATBFRUCT1, AtCaN2, ATCHR12, ATCHX1, ATCSA-1, ATCSLC08, ATDOF4.2, ATE2F2, ATECP31, ATGP4, ATH1, ATH13, ATH9, ATHB-15, ATHB13, ATHB54, ATHM2, ATHXK4, AtIPCS1, AtIPCS2, ATJ1, ATK1, ATK2, ATK3,
ATK4, AtkdsA1, ATL2, ATL3, ATL4, ATL43, ATL4H, ATL5, ATL63, ATL8, ATLIG4, ATM, ATM1, ATMAK3, ATMIN7, ATMND1, ATMPK13, ATMPK8, ATMS1, ATMYC1, ATN, ATN1, ATOZI1, ATP-PRT2, ATPK7,
ATPMEPCRD, ATPXG2, ATR2, ATRBP45C, ATRER1C1, ATRPAC42, ATRX, ATRZ-1A, ATS1, AtS40-3, AtSec20, ATSERAT3;1, ATSMC2, AtSPO22, ATSPS4F, ATSYTF, ATVPS33, ATXR6, ATZW10, AUF1, AUG4, AUG7, AUR1, AUR2, AVA-P1

Transcription factor: DOF1 (AT1G51700)
